# abnormal urine potassium level

Organism: Mus musculus
Source: Mouse Genome Informatics, Mammalian Phenotype annotations of single-gene genotypes

any change in the amount of potassium in the urine

Genes whose perturbation gives this phenotype (1):
- Tgfb1 (transforming growth factor, beta 1): Tgfb1<tm1Mki>/Tgfb1<tm1Mki> PMID:23503843

Further genes annotated to more specific terms (35):
Slc12a1, Stub1, Adcy6, Vdr, Sctr, cri, Umod, Grn, Agt, Slc12a3, Adamts1, Whamm, Klhl3, Slc4a11, Sgk1, Stk39, Cyp4a10, Scnn1g, Cldn7, Ace, Akr1b1, Col4a4, Slc2a9, Upk2, Mmut,
Hsd11b2, Guca2b, Slc5a2, Clcnkb, Wnk4, Atp12a, Agtr1a, Tfcp2l1, Cln3, Vav3

Identifier: MP:0004820
Synonyms: abnormal kidney potassium excretion; abnormal renal potassium secretion
Parent terms: is a abnormal urine homeostasis; is a abnormal potassium level
Child terms with annotated genes: decreased urine potassium level (19); increased urine potassium level (18)
